Organism: Homo sapiens
Source: Harmonizome dataset PFOCR Pathway Figure Associations 2024
Set type: pathway
Association: protein-pathway associations extracted from figures in published literature
Measurement: association by literature curation

Genes (38):
- ACADS (acyl-CoA dehydrogenase short chain)
- ACSS3 (acyl-CoA synthetase short chain family member 3)
- AOX1 (aldehyde oxidase 1)
- ACO2 (aconitase 2)
- SDHA (succinate dehydrogenase complex flavoprotein subunit A)
- HADH (hydroxyacyl-CoA dehydrogenase)
- BCKDHA (branched chain keto acid dehydrogenase E1 subunit alpha)
- FH (fumarate hydratase)
- FASN (fatty acid synthase)
- EHHADH (enoyl-CoA hydratase and 3-hydroxyacyl CoA dehydrogenase)
- ALDH6A1 (aldehyde dehydrogenase 6 family member A1)
- IDH3B (isocitrate dehydrogenase (NAD(+)) 3 non-catalytic subunit beta)
- OGDH (oxoglutarate dehydrogenase)
- HIBADH (3-hydroxyisobutyrate dehydrogenase)
- PDK4 (pyruvate dehydrogenase kinase 4)
- BCKDHB (branched chain keto acid dehydrogenase E1 subunit beta)
- ACSF3 (acyl-CoA synthetase family member 3)
- DBT (dihydrolipoamide branched chain transacylase E2)
- SUCLG1 (succinate-CoA ligase GDP/ADP-forming subunit alpha)
- SDHB (succinate dehydrogenase complex iron sulfur subunit B)
- BCAT1 (branched chain amino acid transaminase 1)
- MCEE (methylmalonyl-CoA epimerase)
- MDH2 (malate dehydrogenase 2)
- PCCB (propionyl-CoA carboxylase subunit beta)
- MDH1 (malate dehydrogenase 1)
- DLAT (dihydrolipoamide S-acetyltransferase)
- MB (myoglobin)
- BCAT2 (branched chain amino acid transaminase 2)
- PCCA (propionyl-CoA carboxylase subunit alpha)
- PDHB (pyruvate dehydrogenase E1 subunit beta)
- ACOT12 (acyl-CoA thioesterase 12)
- SUCLG2 (succinate-CoA ligase GDP-forming subunit beta)
- ACSS2 (acyl-CoA synthetase short chain family member 2)
- DLD (dihydrolipoamide dehydrogenase)
- HMGCL (3-hydroxy-3-methylglutaryl-CoA lyase)
- HIBCH (3-hydroxyisobutyryl-CoA hydrolase)
- CS (citrate synthase)
- ABAT (4-aminobutyrate aminotransferase)

Gene set: PMC10148099__F7
Metabolic role of the hepatic valine/3-hydroxyisobutyrate (3-HIB) pathway in fatty liver disease (Pathway Figure Optical Character Recognition, )
Study: PMC10148099
Link: https://pfocr.wikipathways.org/figures/PMC10148099__F7.html
